Organism: Homo sapiens
Source: Enrichr library Rummagene signatures
Set type: gene sets mined from supplementary tables of open-access papers
Resource: https://rummagene.com/

Labelled up (169):
ACACB, ADAMTS17, ADAMTSL5, ADGRL3, AFG3L2, ANKLE2, ANKRD17, ANKS1B, AOPEP, ARHGEF19, ASPH, AXIN1, BNC2, BRCA1, BRWD3, BTAF1, C1S, CADPS2, CARMIL1, CATSPERB, CATSPERT, CBLB, CCDC134, CCDC91, CCSER1,
CEMIP2, CENPK, CEP85L, CFLAR, CHD9, CHEK2, CLASP2, CLEC10A, CNTLN, COP1, CREB1, CRYL1, CTCF, CTPS1, DENND3, DEPTOR, DMXL1, DNAJC3, DNASE2, DTNA, EDIL3, EEF2K, EIF4E3, EPB41L4A, ERBB2,
ESRP1, FAR2, FBXW7, FSD1L, GALNT7, GBF1, GPHN, GREB1L, GRHL2, H6PD, HERC6, HMGCS2, KLHL20, KNTC1, KPNB1, LAMP1, LARP1B, LATS1, LBP, LGALS4, LNPEP, LONP2, LPP, LRBA, LRCH3,
LTBP1, MAGI1, MAP3K13, MAPK1, MCFD2, MCTP2, MCUB, MIDEAS, MRTFB, MVP, MYO10, NAALADL2, NALCN, NBAS, NEB, NNT, NUP153, OXR1, PATJ, PCED1B, PCNT, PCNX1, PCNX2, PDGFD, PDS5A,
PDSS1, PHF8, PIP4P2, PLA2G4A, POGZ, POU2F2, PPL, PPP1R12A, PRPF3, PTGES3, PTPN13, QTGAL, RAD52, RALGPS1, RARS1, RBBP8, RECQL4, RHOF, RIMS1, RIMS2, RNF13, SAMD12, SAMD3, SELENOT, SETD5,
SFMBT2, SLC38A1, SLC41A2, SMAD2, SNX20, SPATA6, STK35, STX5, STXBP4, TANC2, TBC1D31, TBK1, TC2N, TFRC, THEMIS, TOX, TP53BP2, TRAK1, TTLL7, UNC79, UQCRC2, USO1, VAPA, VPS35L, WDR7,
WIPI1, XPA, XYLT1, YARS1, YWHAQ, ZBTB10, ZC3H13, ZC3H7A, ZNF107, ZNF208, ZNF407, ZNF532, ZNF729, ZNF790, ZNF880, ZNF91, ZNF99, ZRANB2, ZSWIM4

Gene set: PMC9356431-12885 2022 9909 MOESM9 ESM.xlsx-up-circRNAs And Source genes-Source Gene Name
Study: PMC9356431
